Relations of Homo sapiens GET4 in curated interaction databases, through Pathway Commons

GET4 interacts with ABCA9 (BioGRID) [PMID 33961781]; ABCG2 (BioGRID) [PMID 32645369]; ACLY (BioGRID) [PMID 35831314]; AGR2 (BioGRID) [PMID 30575818]; AHCY (BioGRID) [PMID 35831314]; AIFM1 (BioGRID) [PMID 35831314]; AIRIM (IntAct/BioGRID) [PMID 32296183]; AKT1 (IntAct/BioGRID) [PMID 25640309]; AMFR (BioGRID) [PMID 21636303, 24424410]; ASXL1 (BioGRID) [PMID 32683582]; ATP5PD (IntAct/HPRD) [PMID 16169070]; ATXN3 (BioGRID) [PMID 30455355]; BAG6 (IntAct/BioGRID) [PMID 23665563, 24981174, 25535373, 26186194, 26496610, 28514442 and 6 more]; BTF3 (BioGRID) [PMID 33644029]; C9orf78 (BioGRID) [PMID 35241646]; CAPNS1 (IntAct/BioGRID/HPRD) [PMID 16169070]; CATSPERD (BioGRID) [PMID 33961781]; CCT2 (BioGRID) [PMID 35831314]; CCT5 (BioGRID) [PMID 35831314]; CCT6A (BioGRID) [PMID 35831314]; CCT7 (BioGRID) [PMID 35831314]; CCT8 (BioGRID) [PMID 35831314]; CDK8 (IntAct/BioGRID) [PMID 26496610]; CDKN1A (IntAct/BioGRID/HPRD) [PMID 16169070]; CEP126 (IntAct/BioGRID/HPRD) [PMID 16169070].
GET4 interacts with CPNE9 (BioGRID) [PMID 33961781]; CSTF2 (BioGRID) [PMID 22863883]; DDX5 (BioGRID) [PMID 35831314]; DNAJB2 (BioGRID) [PMID 33961781]; DUSP21 (IntAct/BioGRID) [PMID 32296183]; DYNLT4 (BioGRID) [PMID 33961781]; EDEM1 (BioGRID) [PMID 32423001]; EEF1G (IntAct/BioGRID/HPRD) [PMID 16169070]; EGLN3 (BioGRID) [PMID 26972000]; EIF4B (BioGRID) [PMID 35831314]; ENG (IntAct/BioGRID) [PMID 31540324]; ENKD1 (IntAct/BioGRID) [PMID 32296183]; ERLIN2 (BioGRID) [PMID 35271311]; EXOC2 (BioGRID) [PMID 22939629]; FAF1 (BioGRID) [PMID 24885147]; FAF2 (BioGRID) [PMID 23665563]; FBN1 (IntAct/BioGRID) [PMID 32296183]; FBXO7 (BioGRID) [PMID 27503909, 34060591]; FBXW12 (BioGRID) [PMID 33961781]; FKBPL (IntAct) [PMID 25036637]; FLYWCH2 (BioGRID) [PMID 21516116]; FUZ (IntAct/BioGRID) [PMID 28514442, 33961781]; GABRD (BioGRID) [PMID 33961781]; GDPD5 (BioGRID) [PMID 33961781]; GET3 (IntAct/BioGRID) [PMID 21516116, 26186194, 32296183, 33961781, 34887561].
GET4 interacts with GIT2 (IntAct/BioGRID) [PMID 32296183]; GTF2I (BioGRID) [PMID 35831314]; HERC2 (BioGRID) [PMID 26186194]; HERC2P9 (BioGRID) [PMID 33961781]; HEXIM1 (BioGRID) [PMID 29845934]; HSP90AB1 (BioGRID) [PMID 35831314]; HSPB1 (IntAct) [PMID 25036637]; HTR3E (BioGRID) [PMID 26186194]; HUWE1 (BioGRID) [PMID 25147182]; ICOSLG (BioGRID) [PMID 33961781]; IL17RC (IntAct/BioGRID) [PMID 28514442]; IL1RL2 (IntAct/BioGRID) [PMID 28514442, 33961781]; INF2 (BioGRID) [PMID 33961781]; IQCF2 (BioGRID) [PMID 33961781]; IRAK1 (BioGRID) [PMID 33961781]; KAT5 (IntAct/BioGRID/HPRD) [PMID 16169070]; KCNA6 (BioGRID) [PMID 26186194, 33961781]; KCNK3 (IntAct) [PMID 36012204]; KEAP1 (IntAct/BioGRID) [PMID 19615732]; KIF2A (IntAct/BioGRID) [PMID 26496610]; KIFC2 (IntAct/HPRD) [PMID 16169070]; KRTAP9-3 (IntAct/BioGRID) [PMID 32296183]; LARP7 (BioGRID) [PMID 29845934]; LMBR1L (BioGRID) [PMID 31073040]; LSM8 (BioGRID) [PMID 22863883].
GET4 interacts with MAGED1 (IntAct) [PMID 17353931]; MAP1B (BioGRID) [PMID 35777956]; MAPK6 (IntAct/BioGRID) [PMID 26972000]; MLF1 (IntAct) [PMID 25036637]; MLF2 (IntAct) [PMID 25036637]; MOV10 (BioGRID) [PMID 22658674]; MTA2 (BioGRID) [PMID 22863883]; MTCH2 (BioGRID) [PMID 32877691]; MYEOV (BioGRID) [PMID 33961781]; NFATC2IP (BioGRID) [PMID 35831314]; NOMO3 (BioGRID) [PMID 33961781]; NPLOC4 (BioGRID) [PMID 33961781]; NSUN5P1 (BioGRID) [PMID 33961781]; NTRK1 (BioGRID) [PMID 25921289]; NUP85 (IntAct/BioGRID) [PMID 32296183]; PAICS (BioGRID) [PMID 35831314]; PLK1 (IntAct/BioGRID/HPRD) [PMID 16169070]; PLS3 (BioGRID) [PMID 35831314]; PRKAB2 (IntAct/BioGRID) [PMID 19616115, 21516116, 24722188, 25416956, 32296183]; PRKAR1A (BioGRID) [PMID 35831314]; PRKCSH (IntAct/BioGRID/HPRD) [PMID 16169070]; PRKN (BioGRID) [PMID 35256949]; PRMT2 (BioGRID) [PMID 26186194]; PSMC5 (BioGRID) [PMID 35271311]; PSMD14 (BioGRID) [PMID 28821611].
GET4 interacts with PSMD2 (IntAct) [PMID 25036637]; PSME1 (BioGRID) [PMID 35831314]; PTMS (IntAct/HPRD) [PMID 16169070]; PTPRH (BioGRID) [PMID 28675297]; PTPRM (BioGRID) [PMID 28675297]; PTPRS (BioGRID) [PMID 28675297]; RAB3A (BioGRID) [PMID 35271311]; RABEP2 (BioGRID) [PMID 22863883]; RDX (BioGRID) [PMID 35831314]; RMND5A (BioGRID) [PMID 29911972]; RNF126 (IntAct/BioGRID) [PMID 26186194, 28514442, 33961781, 35271311]; SCN1B (BioGRID) [PMID 33961781]; SDC3 (BioGRID) [PMID 28675297]; SDCBP (IntAct/BioGRID) [PMID 32296183]; SEC61B (BioGRID) [PMID 20676083]; SGTA (IntAct/BioGRID) [PMID 25036637, 26186194, 34887561, 35543156]; SGTB (IntAct/BioGRID) [PMID 26496610]; SHARPIN (BioGRID) [PMID 28775156, 33961781]; SLC16A11 (IntAct) [PMID 28666119]; SLC25A48 (BioGRID) [PMID 33961781]; SNCAIP (IntAct/BioGRID/HPRD) [PMID 16169070]; SNX27 (BioGRID) [PMID 34315543]; SOD2 (IntAct/HPRD) [PMID 16169070]; TARDBP (BioGRID) [PMID 35542047]; TAX1BP1 (BioGRID) [PMID 33961781].
GET4 interacts with TCAF1 (BioGRID) [PMID 33961781]; TIGIT (BioGRID) [PMID 33961781]; TMEM256 (IntAct/HPRD) [PMID 16169070]; TNFRSF14 (IntAct) [PMID 17353931]; TNS3 (BioGRID) [PMID 28675297]; TOP3B (BioGRID) [PMID 35748872]; TOR1AIP1 (BioGRID) [PMID 35831314]; TRA (BioGRID) [PMID 21636303]; TRIM25 (BioGRID) [PMID 29117863]; TRIM67 (BioGRID) [PMID 36215168]; TTR (IntAct/BioGRID/HPRD) [PMID 16169070]; TUBA1A (BioGRID) [PMID 33961781]; TUBA1C (BioGRID) [PMID 33961781]; TUBB8 (BioGRID) [PMID 33961781]; UBAC2 (IntAct/HPRD) [PMID 16169070]; UBC (BioGRID) [PMID 16196087]; UBL4A (IntAct/BioGRID) [PMID 19615732, 23246001, 26186194, 28514442, 33961781, 34887561 and 1 more]; UBL4B (BioGRID) [PMID 33961781]; UBXN1 (BioGRID) [PMID 26389662, 29685906]; UFD1 (BioGRID) [PMID 33961781]; USP13 (BioGRID) [PMID 24424410]; VAPB (BioGRID) [PMID 24885147]; VCP (BioGRID) [PMID 23383273]; VWA2 (BioGRID) [PMID 33961781]; WARS1 (BioGRID) [PMID 35831314].
GET4 interacts with WDR90 (BioGRID) [PMID 33961781]; WRAP73 (IntAct/BioGRID) [PMID 17353931]; ZP3 (BioGRID) [PMID 33961781].
GET4 is in a complex with BAG6 (IntAct/CORUM) [PMID 14681455, 20676083, 21636303, 23246001, 25535373]; UBL4A (IntAct/CORUM) [PMID 14681455, 20676083, 21636303, 23246001, 25535373].